# spermatogenic failure 35

Organism: Mus musculus
Source: Alliance of Genome Resources disease annotations
Evidence codes: IEA electronic annotation

A spermatogenic failure characterized by multiple morphologic abnormalities of the flagella resulting in severely impaired sperm motility and infertility that has material basis in homozygous or compound heterozygous mutation in the QRICH2 gene on chromosome 17q25.1.

Associated genes (1):
- Qrich2 (glutamine rich 2): implicated via orthology, IEA based on QRICH2 (Hsa)

Identifier: DOID:0111914
Synonyms: QRICH2-RELATED CONDITION; SPGF35
Parent terms: is a autosomal recessive disease; is a spermatogenic failure
